Combat Disorders
Homo sapiens, Harmonizome dataset HuGE Navigator Gene-Phenotype Associations

Set type: phenotype
Association: gene-phenotype associations by automated GWAS curation
Measurement: genetic association by text-mining

Genes (11):
APOE, BDNF, DBH, DRD2, FAAH, GABRB3, MAOB, NOS1AP, NR3C1, SLC1A1, SLC6A4
